microRNA set: RP11-66N24.3
Species: Homo sapiens
Database: miEAA, NPInter mature

microRNAs (23):
- hsa-miR-106a-3p
- hsa-miR-130a-3p
- hsa-miR-130b-3p
- hsa-miR-15b-5p
- hsa-miR-16-1-3p
- hsa-miR-195-3p
- hsa-miR-199a-5p
- hsa-miR-199b-5p
- hsa-miR-301a-3p
- hsa-miR-301b-3p
- hsa-miR-329-3p
- hsa-miR-33a-3p
- hsa-miR-33b-3p
- hsa-miR-362-5p
- hsa-miR-3666
- hsa-miR-376c-3p
- hsa-miR-377-3p
- hsa-miR-424-5p
- hsa-miR-4295
- hsa-miR-454-3p
- hsa-miR-488-3p
- hsa-miR-497-3p
- hsa-miR-503-3p
